communicating hydrocephalus
Caenorhabditis elegans, Alliance of Genome Resources disease annotations

A hydrocephalus characterized by cerebrospinal fluid flow without obstruction in the ventricular system.

Identifier: DOID:1573
Parent terms: is a hydrocephalus
Child terms with annotated genes: congenital hydrocephalus 4 (1)
Evidence codes: IEA electronic annotation

Associated genes (1):
- mks-3 (Meckelin): implicated via orthology, IEA based on Tmem67 (Rno)

Further genes annotated to more specific terms (1):
lin-41
